Curated Gene Ontology annotations of one organism
Evidence codes: ISS sequence or structural similarity

cytochrome-c oxidase activity (molecular function, GO:0004129)
- COX2 (Cytochrome c oxidase subunit 2): enables, ISS

mitochondrial inner membrane (cellular component, GO:0005743)
- COX2: located in, ISS

Organism: Brettanomyces naardenensis
